Gene list: mir93
Species: Homo sapiens
Database: Harmonizome dataset GeneRIF Biological Term Annotations
Description: microRNA 93. microRNAs (miRNAs) are short (20-24 nt) non-coding RNAs that are involved in post-transcriptional regulation of gene expression in multicellular organisms by affecting both the stability and translation of mRNAs. miRNAs are transcribed by RNA polymerase II as part of capped and polyadenylated primary transcripts (pri-miRNAs) that can be either protein-coding or non-coding. The primary transcript is cleaved by the Drosha ribonuclease III enzyme to produce an approximately 70-nt stem-loop precursor miRNA (pre-miRNA), which is further cleaved by the cytoplasmic Dicer ribonuclease to generate the mature miRNA and antisense miRNA star (miRNA*) products. The mature miRNA is incorporated into a RNA-induced silencing complex (RISC), which recognizes target mRNAs through imperfect base pairing with the miRNA and most commonly results in translational inhibition or destabilization of the target mRNA. The RefSeq represents the predicted microRNA stem-loop. [provided by RefSeq, Sep 2009] (NCBI Entrez Gene Database, 407050)
Set type: biological term
Association: gene-biological term associations from literature-supported statements describing functions of genes
Measurement: association by literature curation

Genes (36):
- MYC (MYC proto-oncogene, bHLH transcription factor)
- SNAI1 (snail family transcriptional repressor 1)
- MEIS2 (Meis homeobox 2)
- MYCN (MYCN proto-oncogene, bHLH transcription factor)
- FOXG1 (forkhead box G1)
- AKT1 (AKT serine/threonine kinase 1)
- TGFB1 (transforming growth factor beta 1)
- MIR106B (microRNA 106b)
- LATS2 (large tumor suppressor kinase 2)
- CDKN1A (cyclin dependent kinase inhibitor 1A)
- MIR29C (microRNA 29c)
- MIR9-1 (microRNA 9-1)
- NFKB1 (nuclear factor kappa B subunit 1)
- TP53 (tumor protein p53)
- NR2E1 (nuclear receptor subfamily 2 group E member 1)
- RARB (retinoic acid receptor beta)
- MIR155 (microRNA 155)
- ITGB8 (integrin subunit beta 8)
- MECOM (MDS1 and EVI1 complex locus)
- CDH1 (cadherin 1)
- FBXW11 (F-box and WD repeat domain containing 11)
- MIR21 (microRNA 21)
- MIR9-3 (microRNA 9-3)
- MIR9-2 (microRNA 9-2)
- MIR210 (microRNA 210)
- GSX2 (GS homeobox 2)
- MIR137 (microRNA 137)
- MIR93 (microRNA 93)
- MIR200B (microRNA 200b)
- MIR124-2 (microRNA 124-2)
- MIR429 (microRNA 429)
- AICDA (activation induced cytidine deaminase)
- MIR25 (microRNA 25)
- PTEN (phosphatase and tensin homolog)
- MIR124-3 (microRNA 124-3)
- MIR34B (microRNA 34b)
